# PMC8993739-18 2022 4264 MOESM6 ESM.xlsx-Commonly Upregulated-Supplemental Table S7 Related To Figure 3A Expression Values Of The Commonyl Up- And Downregulated Target Genes In All Three Cell Types

Organism: Homo sapiens
Source: Enrichr library Rummagene signatures
Set type: gene sets mined from supplementary tables of open-access papers
Resource: https://rummagene.com/

Labelled up (875):
A2M, ABCG1, ABHD17B, ABLIM1, ACACB, ACER2, ACO2, ACOT11, ACSF2, ACSL1, ACSS2, ACTA1, ACTA2, ACTC1, ACTG2, ACTN2, ACVR1C, ACVR2A, ADAM19, ADAMTS12, ADAMTS14, ADAMTS9, ADGRA3, ADORA1, AFAP1L1,
AGAP3, AGBL1, AGL, AGPAT5, AGT, AHCYL2, AIF1L, AK1, AKAP1, AKAP6, AKAP9, AKNAD1, ALAD, ALDH1B1, ALDOC, ALPK3, ANK1, ANK2, ANK3, ANKRD1, ANKRD10, ANKRD46, ANKRD50, ANKS1A, ANO5,
APCDD1, APOBEC2, APOC1, APOD, APOE, APPBP2, AQP1, ARHGAP28, ARHGAP36, ARHGAP42, ARHGAP6, ARHGAP8, ARHGEF3, ARHGEF6, ARHGEF7, ARMCX3, ARPP21, ARRDC4, ART1, ASAH1, ASB5, ATAD2B, ATG16L1, ATG4A, ATP1A2,
ATP1A3, ATP1B4, ATP2A1, ATP6V0A2, ATP6V1G2, AXIN2, B3GALT2, BAIAP2L1, BCAS1, BCL2L11, BEST3, BICDL1, BIN1, BLCAP, BLTP3A, BMP4, BTG2, C1QTNF3, C2CD3, CACNA1S, CACNA2D1, CACNB1, CACNG1, CALM1, CAND2,
CAP2, CAPN3, CAPN6, CARNS1, CASD1, CASP3, CASP7, CASQ2, CASS4, CASZ1, CATSPERG, CAV3, CAVIN4, CCDC141, CCDC169, CCDC169-SOHLH2, CCL11, CCL13, CCL8, CCND2, CCNG1, CCNJ, CDH15, CDH17, CDK18,
CDK5R1, CDKN1A, CDKN1C, CDO1, CDV3, CECR2, CELA2A, CELA2B, CELA3A, CELA3B, CELF2, CFH, CHCHD10, CHRNA1, CHRNB1, CHRND, CHRNG, CIPC, CITED1, CKB, CKM, CKMT2, CLCN4, CLCN5, CLDN5,
CLSTN2, CLSTN3, CMYA5, CNOT6L, COA5, COBL, COL11A1, COL14A1, COL25A1, COL5A2, CORO6, COX17, COX6A2, COX7A1, COX7B, CPE, CPEB2, CPEB3, CPEB4, CREM, CSRNP2, CSRP3, CTSH, CXCR4, CYB561A3,
CYB5B, CYB5R1, CYFIP2, CYLD, CYP27A1, CYP2J2, CYRIA, CYRIB, CYTIP, DAPK1, DCAF5, DCLK1, DCP2, DENND2B, DENND5B, DES, DESI2, DEXI, DGKB, DIO2, DIP2B, DIP2C, DKK2, DLG2, DLL1,
DMD, DMPK, DNAI3, DNAJA4, DNMT3A, DPYSL4, DPYSL5, DRP2, DTNA, DTWD2, DTX4, DYRK1A, DYRK2, DYSF, DZIP3, ECHS1, EEF1A2, EFNA5, EGLN3, EGR2, EIF4EBP2, ELMO1, EML6, ENAM, ENDOD1,
ENO3, ENPP4, EPB41L5, EPHB3, ERBB3, ERC2, EXPH5, F13A1, FABP3, FAM13A, FAM13C, FAM171A2, FAM174A, FAM174B, FAM20A, FAM53B, FAM78A, FBXL22, FBXO10, FBXO30, FBXW4, FBXW7, FER1L6, FGD6, FGF11,
FILIP1, FITM1, FLRT3, FLVCR2, FMO1, FMO4, FNBP1L, FNDC5, FOLR1, FOXO1, FOXO4, FRMPD1, FRY, FRZB, FSD1L, FUOM, FXR1, FXYD1, FXYD4, FYTTD1, FZD9, GABARAPL2, GABRR1, GADD45A, GALNT17,
GAMT, GATD3, GATM, GDF15, GET4, GGA2, GKAP1, GLRA2, GLRX5, GMPR, GPAT3, GPC1, GPM6B, GPR83, GPRC5B, GPX3, GPX7, GRIP2, GRK3, GSG1, GSTT2, GSTT2B, GTF2E1, GUCD1, GUCY1A1,
GUCY1B1, GXYLT2, GYG1, GYS1, HAAO, HCCS, HECTD3, HENMT1, HEY2, HEYL, HHAT, HINT3, HIPK3, HJV, HMBOX1, HMGCS1, HMGN3, HOMER1, HOMER2, HRC, HRH1, HS2ST1, HS6ST2, HSD11B2, HSD17B6,
HSPA4L, HSPB3, HTATSF1, ICOSLG, IDH2, IFFO1, IGF1, IGF2R, IGFBP2, IGSF3, IL17B, IL2RG, IL34, INPP4B, INPPL1, IP6K3, IQCK, ISYNA1, ITGA6, ITGA7, ITGB1BP2, ITGB6, IVD, IVNS1ABP, JAM2,
JAM3, JMJD1C, JPH1, JPH2, JPT1, KANSL1L, KCNB1, KCNH1, KCNH2, KCNMB4, KCNN3, KCNQ4, KCTD17, KIAA0319L, KIF1B, KLF5, KLHDC3, KLHL15, KLHL24, KLHL28, KLHL31, KLHL40, KLHL41, KMT5C, KREMEN1,
KRT40, KSR1, LAD1, LAGE3, LAMA2, LDB3, LDLRAD3, LGI4, LIAS, LIPG, LMBRD2, LMOD2, LMOD3, LONRF3, LPCAT3, LRCH1, LRIG1, LRP4, LRP8, LRRC17, LRRC39, LRRC8B, LRRN1, LRRN2, LTF,
LUM, LYPD8, MAL, MAMDC2, MAN2A2, MAP3K7CL, MAPK15, MAPRE3, MAST2, MCU, MED12L, MEF2C, MEST, MIB1, MICU1, MIF, MIMS2, MINAR1, MLIP, MLLT11, MLLT3, MLXIP, MMP11, MMP15, MOAP1,
MOB1B, MORC4, MOSPD1, MPC1, MPI, MRAS, MRLN, MSANTD3-TMEFF1, MSI2, MSRB1, MT-ND3, MTERF2, MTURN, MTX3, MUSK, MUSTN1, MX1, MX2, MYBPC1, MYBPH, MYH1, MYH2, MYH3, MYH6, MYH7,
MYH8, MYL1, MYL11, MYL3, MYL4, MYL6B, MYMK, MYO16, MYO18B, MYO5B, MYOD1, MYOG, MYOM1, MYOM3, MYORG, MYOT, MYOZ1, MYOZ2, MYRFL, NAA30, NAP1L5, NCAM1, NCCRP1, NCOA1, NDUFA2,
NDUFA5, NDUFA8, NDUFAB1, NDUFAF8, NEB, NES, NEU1, NEURL1, NEURL2, NEXN, NFE2L1, NHLRC3, NKAIN4, NMRK2, NNAT, NPEPPS, NPNT, NRAP, NRCAM, NT5DC3, NT5M, NUAK1, OBSL1, OCIAD1, OGDH,
OGN, OLA1, OLFML2A, OLFML2B, OSBPL6, OSTM1, OTUD3, P2RX1, P2RX6, PACSIN1, PACSIN3, PADI2, PAFAH2, PAG1, PAIP2, PALMD, PANK3, PARD6G, PARM1, PARP6, PBX2, PBX3, PBXIP1, PCBD1, PCDH19,
PCDH7, PCDHB14, PDE2A, PDE4DIP, PDLIM3, PDPN, PDZRN3, PEG10, PFKM, PGAM2, PGBD5, PGM5, PGPEP1, PHF10, PHYH, PHYHD1, PI4KA, PIK3R3, PIPOX, PKDCC, PKIA, PKP1, PKP4, PLAAT3, PLCD4,
PLCE1, PLD3, PLEKHD1, PLN, PLXDC1, PM20D2, PMAIP1, PNMA8A, POPDC1, POPDC2, PPARGC1A, PPFIA4, PPM1E, PPM1K, PPM1L, PPP1R12B, PPP1R3A, PPP1R3C, PPP2R3B, PPP4R2, PRDX6, PREPL, PRICKLE1, PRKAA2, PRKAB2,
PRKACA, PRKAG3, PRKCH, PRKG1, PROX1, PRR32, PRR5, PRUNE1, PRUNE2, PRXL2A, PTBP2, PTDSS2, PTGDS, PTPN4, PVALB, PYGL, PYGM, PZP, QPRT, QTMAN, RAB3IP, RAB6B, RANBP3L, RAPSN, RARB,
RARRES2, RASGRF1, RASL11B, RASSF2, RASSF3, RASSF4, RBFOX1, RBM24, RC3H2, REEP1, REEP2, RGR, RGS16, RGS2, RHOJ, RHPN2, RHPN2P1, RIOK3, RIPOR2, RMND5A, RNF122, RNF125, RNF217, RNF6, ROGDI,
RPAIN, RPS6KA5, RPS6KB1, RRAD, RRAGD, RRM2B, RSL1D1, RTN2, RUFY3, RXRG, RYR1, S100A1, SBDS, SBK2, SC5D, SCCPDH, SCN4A, SCN5A, SCUBE2, SELENOW, SEMA6A, SENP2, SERPINB12, SERPINF1, SERPINI1,
SESN1, SESN3, SETD7, SFRP4, SGCA, SGCD, SGSM3, SH3BGR, SH3BGRL2, SH3BP5, SHD, SHF, SHISA2, SHISA4, SHQ1, SIK1, SIPA1L2, SIRT2, SIX4, SLC16A10, SLC18B1, SLC24A2, SLC25A4, SLC29A1, SLC29A2,
SLC2A4, SLC46A3, SLC4A11, SLC6A17, SLC6A8, SLC7A7, SLC9A2, SLC9A9, SLF2, SLN, SMAD1, SMARCD3, SMC6, SMIM30, SMPX, SMYD1, SNAP91, SOBP, SOHLH2, SORBS1, SORT1, SPATS2L, SPIRE1, SPOCK2, SPON1,
SPRY1, SPRYD4, SPX, SRL, SRPK3, SSPN, ST3GAL5, ST6GAL1, ST8SIA2, ST8SIA5, STAC3, STARD10, STIM2, STK25, STMN2, STON2, STRADB, STRIP2, STUM, STX16, SUDS3, SULF2, SUSD4, SVIL, SYNGR2,
SYNPO2, SYNPO2L, SYPL2, SYTL2, TACC2, TAMALIN, TARS3, TAS1R1, TBX1, TCAF1, TCAIM, TCEA3, TCEAL1, TCHH, TDRD1, TDRKH, TEAD4, TERF2IP, TEX2, TFCP2, TGFB3, THPO, TIMM8B, TLCD1, TM7SF2,
TMEFF1, TMEM108, TMEM117, TMEM131L, TMEM169, TMEM170B, TMEM176A, TMEM176B, TMEM178B, TMEM182, TMEM38A, TMEM38B, TMEM64, TMEM86A, TMOD1, TNFRSF10A, TNFRSF10B, TNFRSF10C, TNFRSF10D, TNFSF4, TNNC1, TNNC2, TNNI1, TNNI2, TNNT1,
TNNT2, TNNT3, TNRC6B, TOGARAM1, TP53INP1, TP63, TPD52, TPD52L1, TPM2, TPPP3, TRAF4, TRAK2, TRDN, TRIM36, TRIM45, TRIM54, TRIM55, TRIM63, TRIM69, TRIM72, TRIM9, TRO, TRUB1, TSPAN12, TSPAN14,
TSPAN18, TSPAN3, TSPAN33, TSPAN7, TSPAN9, TST, TTC7B, TTC9, TTLL11, TTLL7, TTN, TTYH2, TUBA8, TXLNB, UBE2M, UBE2W, UBQLN4, UCP2, UGT8, ULK3, UNC45B, UQCC6, UQCR10, UQCRC2, UROS,
USO1, USP11, USP18, USP2, USP28, USP41P, VAMP1, VASH1, VASH2, VCAM1, VEGFD, VGLL2, VSTM4, WFDC1, WIPF3, WWTR1, XIRP1, XIRP2, XRCC4, YBX3, YES1, ZBTB10, ZBTB18, ZBTB43, ZBTB7C,
ZC3HAV1L, ZDBF2, ZDHHC15, ZMAT2, ZMYM2, ZNF106, ZNF117, ZNF280B, ZNF382, ZNF423, ZNF438, ZNF462, ZNF483, ZNF490, ZNF595, ZNF608, ZNF622, ZNF708, ZNF716, ZNF718, ZNF726, ZNF728, ZNF732, ZNF880, ZNF90

Study: PMC8993739
